Organism: Homo sapiens
Source: ChEA3 tissue library, urinary
Content: genes co-expressed with the factor in samples of this tissue

Co-expressed genes (300):
SLC29A3 KRT7 S100P VGLL1 SERINC2 TNFRSF21 KRT19 PRSS22 UNC93B1 TMBIM1 FGD3 UPK3B PTGES VASP CAPN1 AVPI1 KCNN4 IGFL1P1 OR7E62P MBOAT7 ALOX15 B3GNT3 S100A6 OVOL2 FXYD3
MYH14 GALNT3 CLIC3 GPR87 UNC13D IDH1 UPK1B PRRG2 ARHGAP23 SPINT2 RAB25 CDC50B AC093162.5 SPINT1 STS PTGER4 SRMS RNF223 SACK1H ZDHHC5 MISP SNCG LHX5 TFAP2C TMC6
RP11-1166P10.1 ACTL10 ITGB4 TRIM16 NTF4 THEM6 PPP1R3D KRT33A MROH6 CDC42BPG ST3GAL4 SLC49A4 GKN1 HSD17B1P1 PROM2 FAM110A ELOVL1 ZSCAN12P1 PKP3 LGALS3 GNA15 CSTB MGST1 VSIR LPAR5
TRAFD1 BCL9L CRACDL SMIM22 MMEL1 IGKV2OR2-10 MICAL2 B3GALT4 CHMP4C GATA3 SDCBP2 GMDS TACSTD2 FOXA1 CTB-60B18.22 OR7E91P SCPEP1 ARPC2 SLC9A1 MARK2 WNT7B AGR2 ELF3 RBBP8NL ABCA7
CORO1B LYPD6B STK38 PLXNA1 PRR15 RP11-108O10.8 GOLGA5 MB HNRNPA1P33 CDH1 RP11-757F18.3 TEKT5 EDEM1 CNKSR1 KRT8 PHLDA3 IFNGR1 PEDS1-UBE2V1 S100A11 NHSL3 RNF225 CORO2A BECN1 OSR2 PTPN6
MSX2 RP11-719K4.3 IL20RA CARD11 LY6E ANXA11 SRC CBLC GPX2 LPCAT4 KRT17 OR10H1 TLE6 RNPEP ZG16B ZC3H12A H2AJ MPZL2 PLEKHS1 DIPK2A LSR RNF6 PGCKA1 DEF6 DUSP4
TBC1D2 CHMP4B ALPP UBL3 OR7C1 CACNG4 ARSH RP11-34P13.16 EDARADD ESRP1 S100A5 RP11-81M19.3 MYD88 EPN3 IVL TMC4 KRT87P GMIP CAPN14 C19orf33 PLCB3 RPS6KA4 GJB3 ALPG MAPK13
PCNX3 TRIM31 HID1 CRISP3 B3GNT9 KDF1 ABHD4 BHLHE41 CTSH VILL DTX4 VSTM2L POU2AF2 CLDN4 WNT10A DERL1 ZFP36L2 TMEM87A BNIP5 PTPRU RNPEPL1 DUSP5 TNFAIP2 IRF6 REEP3
PRKCD RIOK3 ACKR3 MMP28 DGKQ GJD3 AC068533.7 LASP1 PSAP GSTP1 RAB15 PPP1R13L MFSD1 YWHAB STYK1 ST14 CNOT12 TJP3 AKR1C2 CH17-431G21.1 CLMB LRP11 KPNA7 DKK1 UPK2
PLEKHF2 SLC35A2 OSTF1 NLRP7 SEPTIN9 ARRDC1 TUFT1 NECTIN1 ABCG2 RP11-550F7.1 ARHGAP27 KRT9 MAN2B2 TNFRSF1A TOB1 TMEM238 PLEKHA7 OTUD1 MPRIP KRT80 SSH3 ADGRF4 WFS1 LTBR GIPC1
NIPAL4 IER5 BPGM TMEM54 GALNT1 RP11-326L17.1 CTD-3199J23.6 PHKG1P4 PRICKLE3 GCLC LRRC1 CYB5R1 CTD-2008P7.7 GALNT2 LOC440461 C1orf116 SLC9A8 TRPV6 FAHD2P1 SLC6A2 CLDN23 CHPF PVRIG2P OVOL1 DPP3
ESRP2 RNF19B STXBP2 RP11-205A8.3 VIPR1 SYNGR2 RHBDL2 CTC-260E6.2 SLC44A1 AC006335.10 TMEM63B DQX1 PCDH1 FBLN1 RXRA USP9YP36 RP11-147B8.3 CGB7 RAP2B MGAT1 RP11-326A19.2 CTD-2533K21.2 LAD1 QSOX1 TLE5

Transcription factor: BATF (basic leucine zipper ATF-like transcription factor)
